OSGIN1 (Homo sapiens): relations recorded in curated interaction databases

OSGIN1 interacts with AKT1 (IntAct/BioGRID) [PMID 25640309]; ARNT2 (IntAct/BioGRID) [PMID 32296183]; ATM (IntAct/BioGRID) [PMID 25640309]; BCAR3 (IntAct/BioGRID) [PMID 25640309, 32296183]; BEND7 (IntAct/BioGRID) [PMID 32296183]; BTBD1 (IntAct/BioGRID) [PMID 26186194, 28514442, 33961781]; BTBD2 (IntAct/BioGRID) [PMID 26186194, 32296183]; CAPN3 (IntAct/BioGRID) [PMID 25416956, 31515488]; CCDC33 (BioGRID) [PMID 25416956]; CENPN (IntAct/BioGRID) [PMID 32296183]; CRX (IntAct/BioGRID) [PMID 25416956]; DECR2 (IntAct/BioGRID) [PMID 32296183]; DNAJA3 (IntAct/BioGRID) [PMID 25416956]; ETV6 (BioGRID) [PMID 32296183]; FGFR4 (IntAct/BioGRID) [PMID 25640309]; FOXP1 (BioGRID) [PMID 32296183]; GCLM (IntAct/BioGRID) [PMID 32296183]; HOMEZ (BioGRID) [PMID 32296183]; IKBKG (IntAct/BioGRID) [PMID 32296183]; IKZF3 (IntAct/BioGRID) [PMID 25416956, 31515488]; INCA1 (IntAct/BioGRID) [PMID 25416956, 32296183]; KATNBL1 (IntAct/BioGRID) [PMID 32296183]; KRAS (IntAct/BioGRID) [PMID 25640309]; KRT75 (IntAct/BioGRID) [PMID 32296183]; LNX1 (IntAct/BioGRID) [PMID 25416956, 32296183].
OSGIN1 interacts with MEI4 (IntAct/BioGRID) [PMID 32296183]; MEIS2 (IntAct/BioGRID) [PMID 25416956, 31515488]; MEOX1 (IntAct/BioGRID) [PMID 32296183]; MEOX2 (IntAct/BioGRID) [PMID 25416956]; MTERF4 (IntAct/BioGRID) [PMID 32296183]; PAX5 (IntAct/BioGRID) [PMID 32296183]; PDE4A (IntAct/BioGRID) [PMID 32296183]; PDE4C (IntAct/BioGRID) [PMID 32296183]; PICK1 (IntAct/BioGRID) [PMID 32296183]; POLDIP3 (BioGRID) [PMID 32296183]; POLR2G (IntAct/BioGRID) [PMID 32296183]; PPM1D (IntAct/BioGRID) [PMID 25640309]; PRKN (BioGRID) [PMID 29180628]; PTEN (IntAct/BioGRID) [PMID 25640309]; REL (IntAct/BioGRID) [PMID 25416956, 32296183]; RPS6KA6 (IntAct/BioGRID) [PMID 26186194, 28514442, 33961781]; SAXO1 (IntAct/BioGRID) [PMID 25416956]; SHMT2 (BioGRID) [PMID 22658674]; SMARCB1 (IntAct/BioGRID) [PMID 27229929]; SORBS3 (IntAct/BioGRID) [PMID 32296183]; TCF12 (IntAct/BioGRID) [PMID 25416956, 31515488]; TCF4 (IntAct/BioGRID) [PMID 25416956, 31515488]; TLE5 (IntAct/BioGRID) [PMID 25416956, 32296183]; TRIM54 (IntAct/BioGRID) [PMID 32296183]; TUBA3E (BioGRID) [PMID 33961781].
OSGIN1 interacts with XRCC3 (IntAct/BioGRID) [PMID 25640309]; ZBTB42 (IntAct/BioGRID) [PMID 32296183]; ZC2HC1C (IntAct/BioGRID) [PMID 32296183]; ZKSCAN4 (IntAct/BioGRID) [PMID 32296183]; ZNF521 (BioGRID) [PMID 32296183].